Organism: Homo sapiens
Source: Harmonizome dataset DepMap CRISPR Gene Dependency
Set type: cell line
Association: gene-cell line associations by sensitivity of cell line to gene knockdown
Measurement: relative cell proliferation

Genes (1176):
ZNF774, RLBP1, MESP1, RUSC2, ISG20, GDPGP1, TRIM44, PEX11A, DNAJB5, KIF13B, PLIN1, HAPLN3, ARHGAP26, CFAP97, RHCG, MNX1, SPTBN1, UBR1, CERS6, ANPEP, AEN, ACAN, IDH2, CLEC9A, MSMP,
CCL19, SPATA31F1, PAMR1, CIB1, ATOH1, IL11RA, BMPR1B, ARPIN, SLC1A2, DNAI1, CAPN15, PRSS3, ARHGAP18, FJX1, MACO1, MESP2, TOX3, ZNF28, POLN, MFAP3L, PDHX, CIMIP2B, HLA-DRB1, IDUA, ZNF710,
AP3S2, CCL21, NTRK3, DCAF12, KATNA1, CNTFR, WDR93, CD72, SEMA4B, GRB7, FLRT3, PHF24, RPL39L, GBA2, EPB41, GNE, KIF7, KIF24, ACVR2A, AGR2, ANKRD18A, GALT, FOXN2, ARID4A, TMEM209,
DEFB127, BEX2, SIN3B, STK32A, ACAT2, ME2, CLIC1, JPH1, KIAA0825, ARHGAP5, ARL5B, TRIP11, APIP, TSBP1, CHD1L, BCL11B, DEFB132, HIPK3, TMEM131, GABRB3, AHSA1, CLINT1, ADCK1, C1GALT1C1, GARRE1,
CCL27, LSS, SPTAN1, NANS, ATOSB, CEACAM7, FGFR2, LLGL2, DCAF8L2, JUP, PLA2G4B, PPP3CC, CD44, WIPF2, GNRH1, WASL, ZNF404, GDPD4, FGFRL1, CMAS, CAPZA2, PPM1A, OXSR1, AHDC1, GPSM2,
IPCEF1, SBF1, TMEM175, C11orf58, NOMO2, WDR53, ABI1, VPS50, CREB3, IQGAP1, CCDC126, NADK, CYP19A1, FZD3, ARID3C, SPINT2, TUT7, HIGD1A, PERP, TTC17, FABP2, DHCR24, TMEM39A, CA9, SHB,
MKRN2, PRMT9, SESN3, TBK1, PELI1, RNF38, MAPK6, ANGPTL5, KLF3, FCHSD2, SMAD4, USP27X, AP1S3, RBM26, KIF2A, EMSY, DGKD, SPATS2L, SPPL3, MAGEB18, SLFN12, ZBTB40, HLA-DRB5, EML5, PIH1D1,
MPI, TNFAIP1, TSPAN6, TMCO5A, C1orf21, ZNF26, ENHO, GABRG3, ANKRD28, LRP2BP, INO80C, EPB41L5, CENPB, SLFN13, PCDHB8, BCL9L, GNPAT, FBXW7, NEK1, TPM2, AAMDC, FOXA2, KRT36, UVSSA, IDI1,
TRMT10A, CELF1, AAGAB, AKT3, CMTR2, KDM3A, PICALM, NPR2, ABCC11, WDR62, ABCA6, PIGO, ABHD2, ZNF439, CP, CRTC3, TEKT1, LYZL4, ETFDH, GLG1, MAPKAPK5, CARNMT1, AQP3, PCDHB11, KRTAP11-1,
MKI67, DNAJC24, WDR11, TSPAN13, TRIP10, USP15, CEP70, XYLT1, TESK1, TNFRSF17, HNF1A, RHBDL2, SIX5, IGF2BP3, SIAH2, ANGEL2, APBB1, THRA, SAA4, STARD10, FLVCR1, RNASEH1, SIGMAR1, MTPN, CCNT2,
GKN2, STEAP3, SAT2, RAB3GAP2, KLHL24, STOML2, SYCP2, KAT14, RAD9B, CCNJ, ZC3H14, SLC35A1, B4GALT7, SQLE, AKT1, ERO1B, ARHGEF17, SPAG8, PCDHGB2, SLC5A3, PACSIN2, PDIK1L, ARHGAP6, PHLDB3, RAD54L2,
ENPP5, RERGL, KBTBD3, RXRB, ZNF292, CFAP410, CSPG5, TRIM10, PACS2, C9orf85, PITPNM1, SSH2, INPP5F, TFAP2C, AZIN1, DAAM1, ZFP28, KEL, ABITRAM, RAD54B, SORBS2, THRSP, ZNF624, TTC13, IL18RAP,
PAGE5, DENND4A, NUDT5, NFE2L1, EIF4ENIF1, RPGRIP1L, RFESD, MBD6, GATAD1, DUOX2, KCTD5, DMGDH, SCRN1, PPP1CC, CCDC25, RAB8A, HSF2, MYSM1, MSMO1, PTGIS, PNMA2, GNB1, SPEF2, ZBTB8A, MYL5,
PLS1, WRAP53, PLA2G4C, EEF1E1, BAMBI, MOBP, CEP170B, KCNH4, ATP13A3, UBE2R2, SPMIP6, DERL1, TAOK3, MIEF1, PLEKHA6, ZNF44, GLB1, CLTA, MORF4L2, MRPL30, EFNB3, KRT35, REL, CREBZF, MYH4,
MIDN, TMEM50A, BLM, EIPR1, AP3D1, SPATA6, WDR27, KRT15, TBC1D32, MANSC4, CYBB, CCIN, HOXC8, TAPT1, ADD1, MAD1L1, NGLY1, IL18, TTC33, PPP3R1, SULT6B1, CLMN, BCO1, FAM91A1, UBE2A,
ZNF707, AP1G1, PTGS1, SOX2, MAGEB17, TBC1D20, SPINT1, ARMH3, YIPF5, FKBPL, DDI2, NAA38, IFT81, H3C2, NGRN, CCDC88C, GNPNAT1, VEGFC, SPTLC2, CTNNA1, CFB, ALAS1, SMARCC1, MAPKBP1, SMG9,
GRHL2, FAM47C, NOS1, RASL10B, RNH1, PCDHGA12, ARAP1, CAMTA2, MYO7A, APEX1, DNAAF5, KCTD14, COQ10B, KMT2C, VPS26A, ICA1, ABCB1, PET100, SAAL1, ENTREP1, ARHGEF39, CCNE2, C14orf39, CCDC148, ZNF283,
ARHGEF3, MOSPD3, RIPOR1, GIT1, FAM171B, RBM20, FDFT1, RAD52, SEC22C, FAM151B, AQP11, IQCN, PCDHGB3, ZNF777, NONO, ALDH1A2, CADM4, CTDSPL2, KRT28, IFT57, PAAF1, PGP, PGLS, HILPDA, SPMIP3,
DNAJB11, ZSCAN31, ZC3H10, AGPS, ARL6IP1, EBLN1, NRP1, PDCL2, FEM1B, SUCLA2, ZNF341, CD46, WASF2, EXTL3, BSG, CEP104, ERBB3, UBXN2B, RPS6KL1, PRRC2B, RHOT1, FOXP1, TLE3, SMYD3, GRTP1,
SLK, ZFR, MTRF1, TMEM102, PRSS16, TXLNG, KRT23, AP3B1, MTERF4, SIRPD, SIT1, RBFA, SCIN, CD68, MRPL42, CYP4F2, PICK1, FH, NT5C3B, SUCO, BLTP3B, EXT2, VIL1, CASP7, TEKT3,
UBE2K, ZNF697, TMEM184C, UBE3D, ELF1, PPFIA1, NADSYN1, C1orf141, EDEM3, RAB5C, CNPPD1, TANK, B4GALT1, MAGEB2, TMEM238, TSEN15, MRPS33, HLA-DMB, RAB1A, SLC35A2, VDAC2, RAB18, CXCR2, GCNT3, SCRG1,
CAST, HDGFL2, CCDC169, TAS2R50, UNC13B, NUP188, VWA8, SLPI, LIN28B, KATNBL1, UVRAG, FLAD1, FUT4, PCCA, LEPROTL1, SKIL, NAA16, ZFAND5, VAT1L, GMCL1, CENPF, TTC7A, VIPAS39, STX2, ZNF639,
PTGR2, KRT31, UCP1, PLEKHF2, USH1G, ARF3, SUCLG1, MS4A7, AADAT, MATR3, GPR171, RNF6, HIPK1, KRTAP9-6, DCAF17, PGM2L1, NRROS, METTL9, APOBEC3D, OGA, HPD, MMAA, DLK1, COL28A1, SHF,
FERRY3, GOSR1, NPVF, MSANTD4, CEP19, ATP2B1, PAFAH2, NGB, TAF1L, CIPC, HSPH1, HTR4, RAB22A, TSPAN2, STING1, CHEK2, FGF21, ATE1, NSD2, THOP1, CTPS2, CD300LF, UBE2Q1, RBM18, PLD5,
ZNF613, FBXO28, IRF2BP1, NOS1AP, ARHGAP35, KRT26, HLA-DQA2, MRPL52, AUP1, EPC1, ABCC5, SGMS1, CCDC181, CBX5, LHFPL2, APOBEC3C, SLC12A6, C7orf57, ETNPPL, GIGYF2, PPP3CB, TOB1, ATL1, PHTF2, FAM151A,
PUS1, PCM1, KLHL15, KMT2A, UNK, SEC31A, CUTC, ATP5MK, SLC13A2, PSME3, GABARAPL1, SPINK14, MAN1C1, ARHGAP32, EIF4E2, RAB3GAP1, PPP6R2, CTNNB1, CPD, GLIPR2, MBD3, BTG1, ARL5C, KPTN, HBS1L,
CLBA1, PCYOX1L, LRIF1, PROB1, MAP3K20, PIGK, TXNDC16, GK2, TKFC, TBC1D14, NARF, DEFA4, NSDHL, KPLCE, ANGPTL1, KDM4A, MFSD6, SHC2, CHI3L2, DBH, EFCAB6, RNF34, TCF7L2, MBNL1, IQSEC1,
ENTPD8, GOLT1B, PCDH12, TRAPPC13, EPB41L1, HES7, PRRC2C, BAG4, KIAA1217, GPR183, SKI, IZUMO1, GRIA1, ARHGAP19, REXO2, SLC35G3, WFDC10A, CNOT6L, CCDC51, CNOT8, DIXDC1, PLG, CCDC110, CATSPERB, LPAR6,
SLC20A1, PCDHA10, EXT1, TGFB2, AQP9, UBE2Z, ATOSA, MRPL11, C12orf43, LIN9, SPOP, CYP2E1, PPP1R12C, SMCO1, EPC2, KDM3B, PPCS, GPX6, POMT1, SLC6A4, ARID1A, TMEM200A, HCN2, AZI2, BMP5,
SLC37A3, EXPH5, KCNA2, SLC2A5, DET1, P4HB, ENPP3, TRPM3, CBLL1, SLC13A3, ASCC1, LYPD6B, TRIM38, ANKRD11, ERI1, LIG3, UBE2G1, BHLHE40, COL17A1, GRHL3, KCNAB2, SLC35A3, RPGR, TMEM156, TCF15,
FURIN, DIDO1, PLCL2, MTA1, RAB14, BAG1, PCDHB3, CALCOCO1, MMP7, APBB1IP, MTG1, EPHX2, NARS2, CDCA2, KYNU, TMEM176B, PMVK, AVPR1A, CEP97, AGO2, MRPL22, KRT12, GGNBP2, PRKN, STIP1,
KDSR, ITGB7, MRPS18C, CACNG2, ZCCHC10, SRPK1, KCNG4, ADCK2, SLCO1B3, RDM1, PAIP1, MTF1, SLC25A43, PEPD, SPO11, EVI5, CHCHD6, NT5C3A, CAB39, CWH43, RARA, BOLA1, MYH14, CDH13, STRADB,
CCDC81, DEF8, COG6, KAT2A, AASDHPPT, PCSK5, GALNT13, ACO1, UHMK1, LHX1, ARSA, CTTN, LEO1, LTA4H, EDEM2, EED, GIT2, ZNF19, OMG, KIR2DL1, TAS2R10, LYRM7, HK2, MYO18A, ZCWPW2,
RALGAPA2, CIBAR2, UFSP2, PAXIP1, PRR12, TMEM135, NCOR1, ACY3, KIF27, GATC, HAT1, MLH3, BBS12, LIME1, POLR2M, PCYT2, IST1, PTGES3, KIFBP, GLMN, CFAP61, GATB, ZNF106, FLOT2, SPATA31G1,
ZNF180, MRPL44, HENMT1, GDPD5, DGKQ, RAB40C, ATP2C2, DAZAP1, CMC1, RGL4, MRPL40, ATG4A, UAP1, TGM2, RBM12, FAM76A, HSD17B7, ST3GAL5, HIF1AN, NF1, KRT76, RBM15, PABIR2, UGP2, GMEB1,
MRPL51, TRIM14, FPR1, CD34, ZNF391, DKK3, MORN2, TNFSF13, SAMD3, USP6, CHD8, GDI1, ELOVL7, MTERF3, NAP1L4, RGS10, COG7, COL4A2, ANKRD9, SCCPDH, JMJD7, FOLR1, ARHGEF5, MGAT5, UCHL5,
GOLGA1, PTP4A1, TMEM150B, YTHDF2, TMEM74B, HEYL, UGT1A7, DHX30, SETD2, ARHGEF15, FASN, DLEC1, GML, RNF151, PXDC1, CCDC134, RALA, ATP13A2, INF2, SREBF2, IGF1R, MYOM1, FKBP5, ECHS1, TMEM131L,
SPAG17, HSPBAP1, UBL7, KRT77, ZFYVE16, ACOT6, ACKR3, AMZ2, SCAF11, STKLD1, ZSCAN23, RAB37, RPRD2, SMURF1, PGM3, PCDHA7, CDIN1, RRH, CHKA, GCNA, ATP1B3, TIMM17A, TEX101, TRUB2, STK36,
DGAT1, DOLK, GATAD2A, ACACA, CFAP263, EML1, VPS53, PIGH, LRRC27, SNRPA, PRKRIP1, KEAP1, ATP5PO, BMX, ENKUR, FCER1G, SNX27, TAS2R46, ELAVL1, MFSD8, CD7, NUP42, CNPY2, AMOTL1, ZNF578,
NDFIP1, CFAP69, PPP6R3, GIMAP8, CORO6, UNC13A, NOSIP, DCPS, RABIF, BPIFB2, ARPC2, SH3BP2, DYDC1, EPS8L1, MAF, CTC1, TFAP4, MRPL54, CLCN4, ALDH1L2, BRPF1, STK24, PIGL, TMEM167A, LSM14A,
RCN3, UBE2G2, MRPS17, CYP2F1, MAPKAP1, RAB35, EXOC7, MAP3K12, ATP1B2, SETD5, IPO5, EFCAB13, H1-8, ARHGEF33, ZGPAT, APC2, RXFP1, SAMD4B, PLEC, IRS2, PCDHGA9, PPIH, KLRC1, P3H4, B4GALT3,
PCDHA1, C6orf47, IRF2BP2, ENOX2, ULK2, LSMEM1, PLXNB2, PI4KB, HYDIN, BPIFC, CFAP58, GZMA, TMEM215, IER3IP1, WNT11, ME3, FOXJ1, NRDC, WDR4, MEIOB, STK32C, SKIC2, VTA1, ERG28, NAA35,
CCNT1, TRMT6, MBD4, ZNF669, CRYZL1, MRPS30, NME7, METRN, CMIP, DNAJB13, GDF3, DGKA, TMEM161B, IGSF9, ATXN1L, UBA6, ZNF638, GADD45GIP1, RETREG3, MRPL46, SYDE1, BAG3, TOX4, PRSS23, NDUFV1,
CERK, SNCAIP, AFTPH, ACP6, CLHC1, COG2, TRNAU1AP, P4HA3, THBD, MYOZ3, SACK1D, ADAMTSL5, ITPKA, ADAMTS18, TCAP, XRCC4, LDB1, OAZ3, GPNMB, TEFM, RAVER1, CCL7, PTAR1, ANKRD52, MRPL48,
MXRA8, TRMT11, ASIC1, SLFN11, SRCIN1, CEP162, ITSN1, COG4, SYT6, APOBEC1, THOC6, ADAM30, DDX19A, SBF2, SLCO4A1, WFDC10B, SOCS6, ELOVL1, L3MBTL1, CCL13, SLC35B4, STAG2, ZRANB2, HTR5A, TGFBI,
TRMT61A, NIM1K, PADI2, IL7, NFRKB, TUFM, CARD8, LIMS2, TRIM68, ZBTB24, ERVFRD-1, CABP5, RBIS, PPP6C, PIGV, MAFK, AKR1C3, CYP3A43, TEX9, HSD17B12, JAG2, CAMLG, USP24, C8orf48, GET4,
TDRKH, MAFG, TPST2, TICAM2, PRKCB, DDIAS, FAM216B, MORF4L1, C16orf46, CELSR2, PSMB9, SOCS2, TMX2, TAL1, PYGO2, CDC42BPB, EXOC8, LITAF, SEC14L3, TBL1XR1, ARPC5L, ABCC8, SLFN12L, KCNJ14, LCMT1,
A4GALT

Set: HSC39
Signet Ring Cell Carcinoma of the Stomach cell line (Cancer Dependency Map)
Link: https://depmap.org/portal/cell_line/ACH-002141
